Relations of Homo sapiens CRTAC1 in curated interaction databases, through Pathway Commons

CRTAC1 interacts with A2M (IntAct/BioGRID) [PMID 28514442, 33961781]; AQP1 (IntAct/BioGRID) [PMID 25416956]; ASPM (IntAct/BioGRID) [PMID 28514442, 33961781]; BRIP1 (IntAct/BioGRID) [PMID 28514442, 33961781]; C1orf54 (BioGRID) [PMID 33961781]; CFP (IntAct/BioGRID) [PMID 28514442, 33961781]; CRYAA (BioGRID) [PMID 24453475]; DSCAM (IntAct) [PMID 35914814]; EFEMP1 (IntAct/BioGRID) [PMID 28514442]; KLHDC3 (IntAct/BioGRID) [PMID 28514442, 33961781]; LRWD1 (BioGRID) [PMID 33961781]; MAPRE2 (IntAct/BioGRID) [PMID 25416956, 28514442, 31515488, 32296183, 33961781]; MAPRE3 (IntAct/BioGRID) [PMID 32296183]; MOCOS (IntAct/BioGRID) [PMID 28514442, 33961781]; MORN4 (IntAct/BioGRID) [PMID 25416956]; MTO1 (IntAct/BioGRID) [PMID 28514442, 33961781]; NOCT (IntAct/BioGRID) [PMID 28514442]; RUVBL1 (IntAct/BioGRID) [PMID 28514442, 33961781]; RUVBL2 (IntAct/BioGRID) [PMID 28514442]; TRAPPC10 (IntAct/BioGRID) [PMID 28514442, 33961781]; TRAPPC9 (IntAct/BioGRID) [PMID 28514442, 33961781]; TRIM32 (BioGRID) [PMID 33961781]; TXNDC16 (BioGRID) [PMID 33961781]; VPS13A (IntAct/BioGRID) [PMID 28514442, 33961781]; WFDC2 (IntAct/BioGRID) [PMID 28514442, 33961781].
CRTAC1 interacts with ZMYM6 (IntAct/BioGRID) [PMID 28514442, 33961781].